Nephrosclerosis
Homo sapiens, Human Phenotype Ontology gene annotations

Nephrosclerosis refers to thickening or scarring ("sclerosis") resulting from damage to the renal arterioles, also referred to as arteriosclerosis of the kidney arteries.

Identifier: HP:0009741
Synonyms: Scarring of kidney arteries; Thickening of kidney artiries
Parent terms: is a Abnormal renal morphology

Genes with this phenotype in their diseases (1):
- FGFR2 (fibroblast growth factor receptor 2): LADD syndrome 1 (OMIM:149730)
